GO term: diphosphoinositol polyphosphate catabolic process
Species: Dictyostelium discoideum
Database: Gene Ontology annotations
Description: The chemical reactions and pathways resulting in the breakdown of a diphosphoinositol polyphosphate, 1,2,3,4,5,6-cyclohexanehexol with one or more diphosphate groups and multiple monophosphate groups attached.
Identifier: GO:0071544
Synonyms: diphosphoinositol polyphosphate breakdown; diphosphoinositol polyphosphate catabolism; diphosphoinositol polyphosphate degradation
Parent terms: is a diphosphoinositol polyphosphate metabolic process; is a inositol phosphate catabolic process
Aspect: biological process
Evidence codes: IBA biological aspect of ancestor

Genes annotated directly (1):
- DDB_G0288039 (hypothetical protein): involved in, IBA
